congenital myopathy 9B
Drosophila melanogaster, Alliance of Genome Resources disease annotations

A congenital myopathy that is neonatal hypotonia followed by mildly delayed walking in childhood, mainly affecting proximal muscles, and that has material basis in homozygous mutation in the FXR1 gene on chromosome 3q28. Biallelic mutation in the FXR1 gene also causes CMYP9A.

Identifier: DOID:0081344
Synonyms: CMYO9B; CMYP9B; Congenital Myopathy 9B, Proximal, with Minicore Lesions; Congenital Proximal Myopathy with Minicore Lesions; MYOPMIL; ongenital proximal myopathy 9B with minicore lesions
Parent terms: is a autosomal recessive disease; is a congenital myopathy
Evidence codes: IEA electronic annotation

Associated genes (1):
- Fmr1 (Fragile X messenger ribonucleoprotein 1): implicated via orthology, IEA based on FXR1 (Hsa)
